Transcription factor: KLF9 (KLF transcription factor 9) (part 3 of 7)
Species: Homo sapiens
Database: UniBind robust binding sites
Method: ChIP-seq peaks with a well-placed motif match, within 1000 bases of a transcription start site; from most of the collection's experiments

Genes with a site, most supported first, continued:
ENSG00000289405, AC083843.2, TRAPPC9, CHRAC1, AGO2, ENSG00000280303, PTK2, DENND3, DENND3-AS1, ARC, ENSG00000289411, THEM6, LNCOC1, AC108002.1, ZFP41, ENSG00000264668, GLI4, ENSG00000272172, ZNF696, TOP1MT, RHPN1, RHPN1-AS1, ENSG00000254812, PUF60, ENSG00000287222,
PLEC, GRINA, EXOSC4, AC109322.1, ENSG00000290230, GPAA1, CYC1, SHARPIN, MAF1, HGH1, MROH1, SLC52A2, FBXL6, ADCK5, CPSF1, AC233992.3, VPS28, TONSL, ZFTRAF1, AC084125.1, PPP1R16A, SLC33A2, RECQL4, LRRC14, LRRC24,
C8orf82, ZNF34, RPL8, MIR6850, ZNF517, ZNF7, COMMD5, ZNF250, KANK1, VLDLR, VLDLR-AS1, AK3, AL353151.2, JAK2, CD274, BRD10, MIR4665, UHRF2, NFIB, TTC39B, CCDC171, ACER2, AL391834.3, MTAP, ENSG00000264545,
CDKN2B, DMRTA1, ACO1, RIGI, TZMP1, B4GALT1, B4GALT1-AS1, CHMP5, BAG1, NOL6, UBAP2, ENSG00000288949, RN7SKP114, MYORG, SPMIP6, DNAI1, FAM219A, RPP25L, SIGMAR1, IL11RA, DNAJB5, DNAJB5-DT, VCP, FANCG, ATOSB,
UNC13B, TESK1, ENSG00000288586, CCDC107, RMRP, TPM2, CREB3, TLN1, MIR6853, TMEM8B, FAM221B, ENSG00000285645, GNE, RNF38, MELK, AL512604.3, EBLN3P, ZCCHC7, LOC105376034, GRHPR, ZBTB5, POLR1E, ENSG00000255872, SHB, ALDH1B1,
ENTREP1, PTAR1, SMC5, ENSG00000268364, ZFAND5, ENSG00000288865, NMRK1, OSTF1, GCNT1, PRUNE2, VPS13A, VPS13A-AS1, CEP78, ENSG00000289440, TLE1, TLE1-DT, IDNK, QNG1, HNRNPK, RMI1, AGTPBP1, NAA35, AL161447.2, TUT7, CDK20,
SPIN1, LOC124902204, NXNL2, SPTLC1, IPPK, BICD2, CARD19, LOC101927993, NINJ1, PHF2, MIR548AU, MIRLET7A1HG, ZNF169, LINC02603, SLC71A2, AOPEP, AL157936.1, ZNF367, HABP4, CDC14B, PRXL2C, SLC71A3P, CTSV, TSTD2, NCBP1,
ANP32B, NANS, TRIM14, CORO2A, TBC1D2, TGFBR1, SEC61B, ALG2, STX17, ENSG00000255145, TEX10, NIPSNAP3A, FSD1L, TMEM38B, KLF4, ENSG00000289987, ELP1, ABITRAM, CTNNAL1, EPB41L4B, TXN, UGCG, PTBP3, HSDL2, INIP,
SNX30, SNX30-DT, SLC31A2, FKBP15, SLC31A1, ALAD, POLE3, C9orf43, KIF12, AL138895.1, WHRN, ASTN2, CDK5RAP2, PHF19, C5, CNTRL, RAB14, GSN, STOM, LOC102723324, TTLL11, LHX6, RBM18, MRRF, PDCL,
ZBTB26, DENND1A, NR6A1, ARPC5L, ENSG00000289285, RABEPK, MAPKAP1, ZBTB43, ZBTB34, RALGPS1, SLC2A8, RPL12, LRSAM1, NIBAN2, TTC16, PTRH1, TOR2A, SH2D3C, CDK9, MIR3960, MIR2861, FPGS, PIP5KL1, EEIG1, SLC25A25,
NAIF1, PTGES2, PTGES2-DT, BBLN, CIZ1, GOLGA2, SWI5, TRUB2, COQ4, SLC27A4, CERCAM, ODF2, GLE1, SPTAN1, LOC101929270, SET, PKN3, ZDHHC12, ENSG00000223478, TBC1D13, ENDOG, SPOUT1, NUP188, DOLK, SH3GLB2,
MIGA2, DOLPP1, AL592211.2, CRAT, PTPA, AL161785.2, ENSG00000204055, AL353803.4, NTMT1, C9orf50, ASB6, PTGES, TOR1B, C9orf78, USP20, FNBP1, ASS1, FUBP3, ABL1, LOC128092248, FIBCD1, AIF1L, AL157938.4, ENSG00000289000, PRRC2B,
SETX, AK8, SPACA9, TSC1, GFI1B, RALGDS, SURF6, MED22, SURF1, SURF2, SURF4, STKLD1, CACFD1, SLC2A6, VAV2, BRD3, RXRA, MRPS2, PIERCE1, CAMSAP1, ENSG00000238058, NACC2, LINC02846, TMEM250, QSOX2,
GPSM1, DKFZP434A062, DNLZ, SNAPC4, INPP5E, SEC16A, C9orf163, NOTCH1, NALT1, MIR4674, AGPAT2, SNHG7, TMEM141, ENSG00000272896, ENSG00000272679, PHPT1, ENSG00000288873, EDF1, TRAF2, MIR4479, FBXW5, C8G, ENSG00000148362, NPDC1, ENTPD2,
UAP1L1, MAN1B1, MAN1B1-DT, TPRN, RNF229, TUBB4B, NELFB, EXD3, NOXA1, ENTPD8, NSMF, PNPLA7, DPH7, ZMYND19, EHMT1, ARRDC1-AS1, TBL1X, TCEANC, CLTRN, ENSG00000285602, CA5BP1, CA5B, ZRSR2, RBBP7, SCML2,
CDKL5, PHKA2, ENSG00000286724, SH3KBP1, BCLAF3, SMS, ACOT9, CXorf58, APOO, KLHL15, POLA1, GK, CXorf38, USP9X, ENSG00000223714, CASK, ZNF674-AS1, ZNF674, RP2, UBA1, CDK16, USP11, ELK1, UXT, UXT-AS1,
ZNF630, AC244636.3, PQBP1, TIMM17B, OTUD5, ENSG00000288908, CCDC120, ENSG00000289245, PRICKLE3, USP27X-DT, USP27X, MAGED1, KANTR, KDM5C, SMC1A, RIBC1, HSD17B10, PHF8, WNK3, FGD1, MAGED2, UBQLN2, SPIN4, KIF4A, PDZD11,
LOC105373244, DLG3, SNX12, ZMYM3, NONO, OGT, CITED1, PGK1, SYTL4, XKRX, TRMT2B, CENPI, ARMCX6, ARMCX2, ZMAT1, BEX4, BEX2, TCEAL1, MORF4L2, ENSG00000231154, SLC25A53, FAM199X, DNAAF6, NUP62CL, ENSG00000289923,
PSMD10, ATG4A, TMEM164, AMOT, DOCK11, IL13RA1, ZCCHC12, SLC25A5, SLC25A5-AS1, UBE2A, SOWAHD, SMARCA1, SLC25A14, MBNL3, GPC4, HPRT1, LINC00629, SMIM10L2B, ZNF449, ZNF75D, SMIM10L2A, MMGT1, SLC9A6, HTATSF1, ENSG00000291054,
LDOC1, SPANXA2-OT1, EOLA1-DT, EOLA1, MTM1, CD99L2, HMGB3, ENSG00000063587, TREX2, HAUS7, ENSG00000260081, CCNQ, ABCD1, BCAP31, IDH3G, SSR4, L1CAM, HCFC1, TMEM187, FLNA, EMD, DNASE1L1, TAFAZZIN, LAGE3, UBL4A,
SLC10A3, FAM3A, IKBKG, G6PD, DKC1, ENSG00000225880, LINC01128, ENSG00000230021, AL645608.2, SAMD11, HES4, SDF4, B3GALT6, UBE2J2, ACAP3, PUSL1, LINC01770, FNDC10, ENSG00000286989, CDK11B, FO704657.1, SLC35E2B, PRKCZ-DT, AL590822.1, SKI,
PRXL2B, TTC34, ARHGEF16, GFOD3P, CEP104, DFFB, C1orf174, RNF207, ENSG00000226944, ICMT, ICMT-DT, GPR153, ZBTB48, ENSG00000237436, RERE, MIR34AHG, LNCTAM34A, H6PD, SPSB1, SLC25A33, PIK3CD-AS2, PIK3CD, KIF1B, CENPS, CENPS-CORT,
AL139424.1, PEX14, CASZ1, EXOSC10, ENSG00000230337, DISP3, DRAXIN, AGTRAP, C1orf167, RNU5E-1, AL021155.5, KIAA2013, VPS13D, PRDM2, KAZN, TMEM82, FBLIM1, CLCNKB, FAM131C, ENSG00000227959, EPHA2, SZRD1, NBPF1, CROCCP2, BX284668.6,
ENSG00000290122, ENSG00000290096, ALDH4A1, SLC66A1, AKR7A2, MICOS10, ENSG00000158747, MICOS10-DT, ENSG00000270136, MUL1, SH2D5, AL663074.1, ECE1, ALPL, RAP1GAP, USP48, HSPG2, LINC00339, LINC01635, ENSG00000289694, KDM1A, TEX46, PNRC2, IFNLR1, RCAN3,
SYF2, AL031432.4, ENSG00000261349, SELENON, CEP85, SH3BGRL3, CRYBG2, ARID1A, ENSG00000290006, ZDHHC18, SFN, TRNP1, WDTC1, ENSG00000224311, MAP3K6, CD164L2, STX12, AL020997.2, DNAJC8, ATP5IF1, ENSG00000290123, SNORA73B, RAB42, EPB41, TMEM200B,
SRSF4, SDC3, FABP3, SERINC2, HCRTR1, PEF1, ENSG00000235790, AC114488.3, ADGRB2, SPOCD1, CCDC28B, IQCC, ENSG00000224066, ENSG00000290045, MTMR9LP, MARCKSL1, ENSG00000229259, S100PBP, YARS1, HPCA, ENSG00000278966, ENSG00000279179, ZNF362, PHC2, ENSG00000233246,
ZSCAN20, SMIM12, DLGAP3, NCDN, KIAA0319L, PSMB2, C1orf216, AL139286.2, MAP7D1, CDCA8, YRDC, C1orf122, MTF1, FHL3, AKIRIN1, MACF1, PPIEL, NT5C1A, HPCAL4, BMP8B, LOC101929536, PPT1, ZMPSTE24, ENSG00000259943, COL9A2,
ZFP69, CITED4, SLFNL1-AS1, SLFNL1, HIVEP3, FOXJ3, ENSG00000288955, CFAP144, TMEM125, CDC20, CDC20-DT, ELOVL1, ENSG00000288772, HYI, HYI-AS1, PTPRF, ARTN, ATP6V0B, ENSG00000285649, RNF220, KIF2C, PTCH2, ENSG00000226499, ZSWIM5, MAST2,
LURAP1, DMBX1, FOXD2, SPATA6, EPS15, RAB3B, TXNDC12, BTF3L4, ZFYVE9, ENSG00000213735, ENSG00000237663, CC2D1B, TUT4, ZYG11B, AL445183.1, CPT2, CZIB, CZIB-DT, RNU7-95P, NDC1, TCEANC2, TMEM59, MIR4781, SSBP3, DHCR24,
ENSG00000233203, AC096536.2, PLPP3, LINC02777, KANK4, DOCK7, DOCK7-DT, ATG4C, RAVER2, AK4, DNAJC6, DNAI4, ENSG00000289394, SLC35D1, WLS, LRRIQ3, FPGT, FPGT-TNNI3K, ZZZ3, MIGA1, RNA5SP21, ADGRL2, TTLL7, PRKACB, ENSG00000271576,
SAMD13, CTBS, ENSG00000284882, SYDE2, AC092807.3, CCN1, COL24A1, SH3GLB1, CLCA4-AS1, HS2ST1, SELENOF, LMO4, KYAT3, RBMXL1, LRRC8C, LRRC8C-DT, ENSG00000271949, LRRC8D, ENSG00000272931, ZNF326, ENSG00000228175, HFM1, CDC7, TGFBR3, GFI1,
MTF2, FNBP1L, MIR760, AL049796.1, GCLM, ARHGAP29, ABCD3, AC118469.2, F3, ENSG00000288736, CNN3, ENSG00000235501, RWDD3, RWDD3-DT, PTBP2, AGL, SLC71A1, ENSG00000288826, TRMT13, SASS6, DPH5, DPH5-DT, ENSG00000225938, S1PR1, WDR47,
TMEM167B, TMEM167B-DT, AL356488.2, SCARNA2, SORT1, SYPL2, AMIGO1, CSF1, KCNC4-DT, KCNA3, DENND2D, INKA2, INKA2-AS1, WNT2B, LINC01356, ENSG00000224167, SLC16A1, ENSG00000226419, LRIG2, LRIG2-DT, DCLRE1B, AP4B1, HIPK1, HIPK1-AS1, TRIM33,
VANGL1, SLC22A15, ATP1A1-AS1, CD58, SPAG17, LOC105378930, PHGDH, ZNF697, ANKRD35, LIX1L, POLR3GL, ANKRD34A, ENSG00000287978, ENSG00000291242, FMO5, CHD1L, BCL9, ACP6, ENSG00000286185, NOTCH2NLC, BOLA1, SV2A, MTMR11, OTUD7B, APH1A,
C1orf54, TARS2, ENSA, LOC112268239, ARNT, CERS2, CDC42SE1, MLLT11, GABPB2, PIP5K1A, RFX5, RFX5-AS1, POGZ, AL391335.1, RORC, AL450992.1, ILF2, SLC27A3, DENND4B, ENSG00000289935, CRTC2, CREB3L4, RAB13, ENSG00000285641, ADAR,
MIR4258, FLAD1, ZBTB7B, ENSG00000289103, EFNA3, EFNA1, CLK2, HCN3, ASH1L, MSTO1, ASH1L-AS1, AL353807.2, DAP3, YY1AP1, ENSG00000203761, LAMTOR2, LMNA, MEX3A, SEMA4A, SMG5, ENSG00000289593, NAXE, BCAN, ENSG00000272068, BCAN-AS2,
NES, CRABP2, METTL25B, ISG20L2, LRRC71, ETV3, KIRREL1, CD1D, ENSG00000227295, DUSP23, CFAP45, MIR4259, ENSG00000287040, TAGLN2, PIGM, KCNJ10, VANGL2, KLHDC9, USP21, AL590714.1, DUSP12, HSD17B7, CD247, AL359962.3, Z99943.1,
ENSG00000250762, MPC2, DCAF6, FIRRM, METTL18, PRRC2C, DNM3, ASTN1, TOR1AIP2, ENSG00000230124, XPR1, KIAA1614-AS1, GLUL, RGS16, LAMC1, SMG7-AS1, SMG7, RGL1, ARPC5, COLGALT2, GLRX2, ZBTB41, ENSG00000290127, C1orf53, ZNF281,
AC104461.1, KIF14, KIF21B, AL358473.1, TMEM9, IGFN1, CSRP1, CSRP1-AS1, TIMM17A, RNPEP, ARL8A, LGR6, RABIF, KLHL12, ADORA1, ENSG00000234775, ENSG00000288925, ZC3H11A, ZBED6, SNRPE, GOLT1A, ENSG00000226330, SLC41A1, ENSG00000286619, RASSF5,
EIF2D, CR2, CR1L, CD46P1, G0S2, SYT14, HHAT, RCOR3, LINC00467, ENSG00000287033, NEK2, NEK2-DT, PPP2R5A, LINC02608, ATF3, BATF3, RPS6KC1, PTPN14, CENPF, BPNT1, MARK1, C1orf115, MTARC1, ENSG00000286231, MIA3,
AIDA, SUSD4, NVL, ENSG00000289602, TMEM63A, PARP1, PSEN2, ENSG00000288674, WNT9A, ARF1, TRIM11, AL139288.1, H2BC27P, RHOU, ABCB10, URB2, TAF5L, PGBD5, LOC124904544, COG2, CAPN9, EGLN1, DISC1, RBM34, ENSG00000289114,
ARID4B, GGPS1, TBCE, B3GALNT2, MTR, FH, OPN3, CHML, AL133390.1, HNRNPU, BX323046.1, DRC8, ENSG00000272195, KIF26B, SMYD3, TFB2M, CNST, ENSG00000235021, SCCPDH, AHCTF1, PGBD2, DIP2C, ENSG00000289994, ASB13, GDI2,
AL596094.1, IL15RA, SFMBT2, ENSG00000278982, ITIH5, TAF3, AL390294.1, GATA3-AS1, GATA3, CELF2, OPTN, ENSG00000289266, PHYH, FAM107B, CDNF, HSPA14, MSANTD7, DCLRE1C, MEIG1, RPP38, RPP38-DT, MINDY3, TRDMT1, STAM, STAM-DT,
SKIDA1, PIP4K2A, C10orf67, C10orf67-AS1, ARHGAP21, PDSS1, SELENOOLP, ENSG00000279212, ODAD2, RNU6-1067P, SVIL-AS1, LOC105376473, RNU6-908P, SVIL, ZEB1, ZEB1-AS1, EPC1, EPC1-AS1, ENSG00000233825, ITGB1, ITGB1-DT, NRP1, PARD3, ENSG00000226386, CUL2,
ZNF248, ENSG00000236514, ZNF25, ZNF25-DT, ZNF33A, ZNF33B, LOC105378268, CSGALNACT2, CSGALNACT2-DT, ZNF485, CAP1P2, DEPP1, MARCHF8, WASHC2C, ENSG00000290460, NCOA4, WASHC2A, WASHC2EP, SGMS1, DKK1, PRKG1-AS1, IPMK, UBE2D1, PHYHIPL, SLC16A9,
CDK1, LOC107984236, EGR2, REEP3, ENSG00000228065, AL133551.1, SIRT1, HNRNPH3, PBLD, DNA2, SLC25A16, CCAR1, DDX50, TACR2, MACROH2A2, TYSND1, LRRC20, PALD1, SGPL1, ENSG00000289738, UNC5B-AS1, VSIR, PSAP, CHST3, ECD,
FAM149B1, ZSWIM8, ENSG00000225652, ZMIZ1, CDHR1, CCSER2, AL844892.2, BMPR1A, AC067750.1, ENSG00000271880, ENSG00000272734, AL136982.7, SHLD2, FAS, ACTA2, TNKS2, TNKS2-DT, FGFBP3-AS1, KIF11, NOC3L, TCTN3, ENTPD1-AS1, CCNJ, LCOR, SLIT1,
MARVELD1, HPS1, HPS1-AS1, ENSG00000289758, NKX2-3, ENTPD7, AL133353.1, COX15, CUTC, ENSG00000285932, CHUK, ENSG00000227492, PAX2, SEMA4G, SFXN3, KAZALD1-DT, KAZALD1, BTRC, KCNIP2, HPS6, GBF1, C10orf95-AS1, SUFU, INA, CALHM2,
ENSG00000234699, CALHM3, NEURL1, STN1, SFR1, DUSP5, SMC3, RBM20, ADRA2A, CCDC186, MIR2110, ABLIM1, ATRNL1, LOC107984273, PDZD8, EMX2, RAB11FIP2, CASC2, NANOS1, LINC03036, EIF3A, ENSG00000289126, GRK5, ENSG00000228485, TIAL1,
MCMBP, TACC2, PLEKHA1, BUB3, CHST15, EEF1AKMT2, ENSG00000258539, AL731577.2, ENSG00000289280, AL157888.1, INSYN2A, PTPRE, EBF3, AL162274.1, BNIP3, KNDC1, PRAP1, ENSG00000254536, MIR6743, PKP3, PTDSS2, RNH1, LOC124906938, RASSF7, LMNTD2,
DEAF1, EPS8L2, TALDO1, GATD1, GATD1-DT, CEND1, RPLP2, CRACR2B, AP006621.1, POLR2L, TSPAN4, TOLLIP, TOLLIP-DT, CTSD, IGF2, TSSC4, KCNQ1, TRPM5, KCNQ1OT1, CDKN1C, SLC67A1, NAP1L4, FAM86GP, ART5, ART1,
RHOG, STIM1, STIM1-AS1, RRM1, TRIM21, ENSG00000291144, TRIM34, FHIP1B, CNGA4, TRIM3, MRPL17, ZNF214, NLRP14, SYT9, TRIM66, RPL27A, DENND2B, AKIP1, NRIP3, NRIP3-DT, SCUBE2, DENND5A, IPO7, ZNF143, ZNF143-AS1,
ENSG00000289518, ADM, RNF141, IRAG1-AS1, EIF4G2, GALNT18, ENSG00000290083, BMAL1, FAR1, ENSG00000254791, RRAS2, PDE3B, CYP2R1, ENSG00000290957, NUCB2, KCNJ11, KCNC1, TSG101, ENSG00000289499, NAV2, ENSG00000270607, HTATIP2, FANCF, CCDC34, LIN7C,
BDNF-AS, BDNF, ARL14EP, ARL14EP-DT, PAX6, ENSG00000281880, RCN1, EIF3M, DEPDC7, LOC101929918, CAT, CD44, CD44-DT, SLC1A2, SLC1A2-AS2, PAMR1, FJX1, COMMD9, RAG1, TRAF6, ENSG00000280331, HSD17B12, C11orf96, TP53I11, LINC02716,
MAPK8IP1, DGKZ, CHRM4, AMBRA1, CKAP5, LRP4-AS1, LRP4, CSTPP1, MADD, MIR4487, PTPMT1, KBTBD4, NDUFS3, FNBP4, SSRP1, RTN4RL2, SLC43A1, TIMM10, MIR130AHG, SELENOH, ENSG00000254732, FAM111B, ENSG00000289635, FAM111A, FAM111A-DT,
LOC100422399, DTX4, ENSG00000255139, OSBP, AP000640.1, STX3, MRPL16, TMEM109, TMEM109-DT, TMEM132A, VWCE, LRRC10B, MIR4488, MIR1908, LINC02733, AP001363.2, AHNAK, HNRNPUL2-BSCL2, ZBTB3, POLR2G, TMEM179B, AP001160.3, SLC3A2, PLAAT3, ZFTA,
RCOR2, NAA40, MACROD1, STIP1, ENSG00000288852, ENSG00000289486, FKBP2, LOC114841035, PLCB3, BAD, GPR137, PRDX5, TRMT112, LINC02724, NRXN2, SF1, ENSG00000269038, CDC42BPG, GPHA2, ENSG00000270775, ZNHIT2, AP003068.3, ENSG00000278952, MRPL49, FAU,
CAPN1, CAPN1-AS1, SLC25A45, ENSG00000290057, ENSG00000278144, FAUP4, TALAM1, SCYL1, ENSG00000290026, EHBP1L1, ENSG00000289339, SIPA1, AP5B1, OVOL1, MUS81, CCDC85B, ZDHHC24, ACTN3, RBM4, AP001885.2, CLCF1, ENSG00000256514, AP003419.3, ENSG00000255949, PITPNM1,
NDUFV1, NDUFV1-DT, FAM86C2P, NDUFS8, GLTC1, CHKA, ENSG00000255236, KMT5B, CPT1A, TPCN2, MYEOV, FGF19, FADD, SHANK2, RNF121, XNDC1N, XNDC1N-ZNF705EP-ALG1L9P, LAMTOR1, ANAPC15, INPPL1, STARD10, ENSG00000285693, ENSG00000255786, RAB6A, AP002770.1,
ENSG00000256098, P4HA3, P4HA3-AS1, POLD3, NEU3, ENSG00000255136, TPBGL, KLHL35, SERPINH1, MAP6, DGAT2, DGAT2-DT, PAK1, AP003680.1, AQP11, ALG8, KCTD21-AS1, NARS2, RAB30, TMEM126A, PICALM, AP003059.1, FZD4, FZD4-DT, TMEM135,
SLC36A4, SMCO4, CEP295, TAF1D, BKGD, ENSG00000284057, ENDOD1, ENSG00000245552, SESN3, FAM76B, CEP57, ENSG00000270868, DYNC2H1, AASDHPPT, KBTBD3, ELMOD1, SLN, RAB39A, ACAT1, AP002433.1, C11orf65, POGLUT3, EXPH5, ARHGAP20, LAYN,
PPP2R1B, ALG9, DIXDC1, DLAT, PIH1D2, NKAPD1, PTS, NCAM1, TTC12, TTC12-DT, USP28, HTR3A, ZBTB16, ENSG00000289230, REXO2, CADM1, AP003174.1, BUD13, BUD13-DT, SIDT2, PCSK7, RNF214, CEP164, AP000892.1, DSCAML1,
FXYD6, FXYD6-FXYD2, IL10RA, SCN4B, ATP5MG, AP001267.1, ENSG00000285827, AP001267.2, TMEM25, TTC36-AS1, PHLDB1, ENSG00000255239, DDX6, AP004609.3, MIR4492, RPS25, TRAPPC4, ENSG00000283704, HMBS, C2CD2L, HINFP, ABCG4, MCAM, NECTIN1, ENSG00000254854,
TLCD5, ARHGEF12, SORL1, SORL1-AS1, UBASH3B, HSPA8, AP000926.2, SCN3B, SPA17, SIAE, NRGN, ENSG00000149557, LOC403312, EI24, STT3A, CDON, RPUSD4, SIRAL1, FOXRED1, SRPRA, TIRAP, DCPS, TIRAP-AS1, KCNJ5-AS1, ZBTB44-DT,
ZBTB44, ADAMTS15, IGSF9B, VPS26B, NCAPD3, ACAD8, THYN1, GLB1L2, KDM5A, CCDC77, RAD52, FBXL14, DCP1B, AC005342.1, TEAD4, THCAT155, CRACR2A, ENSG00000283138, PARP11, CCND2, ENSG00000285901, DYRK4, PLEKHG6, LTBR, ENSG00000255966,
GAPDH, PIANP, PTMS, GPR162, P3H3, ATN1, PTPN6, EMG1, PHB2, ENSG00000290146, CLSTN3, AC018653.3, FAM86FP, AC092745.5, PHC1, AC006581.2, ENSG00000214826, LOC374443, GABARAPL1, LRP6, DUSP16, CDKN1B, APOLD1, EMP1, H4C16,
EPS8, DERA, MGST1, AEBP2, PYROXD1, LDHB, ENSG00000285854, KCNJ8, CMAS, SOX5, RASSF8, RASSF8-AS1, BHLHE41, STK38L, FAR2, TMTC1, IPO8, AC012673.1, DDX11, DDX11-AS1, RESF1, ENSG00000255760, BICD1, BICD1-AS1, DNM1L,
ALG10, ALG10B, CPNE8, ENSG00000257718, KIF21A, PPHLN1, ZCRB1, PRICKLE1, PUS7L, IRAK4, PLEKHA8P1, ANO6, ENSG00000289229, ARID2, ENSG00000289046, SLC38A1, AMIGO2, HDAC7, VDR, AC121338.2, COL2A1, ENSG00000269514, KANSL2, ADCY6, ADCY6-DT,
WNT1, DDN, PRKAG1, TROAP, DNAJC22, SPATS2, FMNL3, TMBIM6, BCDIN3D, ASIC1, CSRNP2, SCN8A, AC068987.3, ATG101, KRT80, KRT8, KRT18, CSAD, ZNF740, PRR13, ENSG00000257379, TARBP2, AC023509.3, LINC03233, HOXC13,
HOXC11, AC079313.2, ZNF385A, NEUROD4, RAB5B, SUOX, IKZF4, PA2G4, ZC3H10, ESYT1, AC034102.6, MYL6, MYL6B-AS1, RNF41, COQ10A, ENSG00000274569, AC024884.2, BAZ2A, HSD17B6, PRIM1, STAT6, MBD6, KIF5A, ARHGEF25, AGAP2,
TSPAN31, MARCHF9, PPM1H, DPY19L2, XPOT, WIF1, HMGA2, HELB, DYRK2, NUP107, LOC100507250, CNOT2, PRANCR, TBC1D15, BBS10, CSRP2, AC124784.1, RLIG1, TMTC3, CEP290, ENSG00000139323, POC1B-GALNT4, SOCS2, SOCS2-AS1, CRADD,
PLXNC1, CEP83, CEP83-DT, AMDHD1, CCDC38, LTA4H, ELK3, RNU4-41P, BLTP3B-DT, ARL1, CHPT1, WASHC3, HSP90B1, TTC41P, MIR3652, UQCC6, NFYB, CHST11, ALDH1L2, WASHC4, NUAK1, RIC8B, ENSG00000257545, ABTB3, SSH1,
SVOP, ENSG00000279630, USP30, ALKBH2, FOXN4, MVK, MMAB, FAM222A, ANKRD13A, ENSG00000280426, TCTN1, ALDH2, NAA25, PTPN11, DRC10, TPCN1, MED13L, AC079384.2, SPRING1, TESC, ENSG00000258285, RFC5, TAOK3, GCN1, RNU4-1,
COQ5, UNC119B, OASL, ENSG00000279001, ANAPC5, ENSG00000256742, RHOF, PSMD9, ENSG00000256950, AC069503.4, BCL7A, ZCCHC8, AC127002.2, PITPNM2, MPHOSPH9, MTRFR, RILPL2, SNRNP35, RILPL1, TMED2, ENSG00000247373, DDX55, TCTN2, CCDC92, ZNF664,
ENSG00000274874, UBC, MIR5188, DHX37, BRI3BP, MMP17, AC137590.2, ENSG00000280287, PXMP2, POLE, ENSG00000256632, ANKLE2, ZNF140, ZNF891, ZNF10, ENSG00000256825, ZNF268, ENSG00000238132, ZMYM5, AL355001.2, ZMYM2, IL17D, AL161772.1, SAP18, LOC124900339,
ENSG00000234685, ENSG00000262619, LOC124903134, MIPEP, PCOTH, PARP4, NUP58, AL590787.1, RNF6, AL138966.2, KATNAL1, B3GLCT, N4BP2L1, PDS5B, STARD13, DCLK1, CCDC169, CCDC169-SOHLH2, RFXAP, SMAD9, ALG5, EXOSC8, FREM2, PROSER1, NHLRC3,
LHFPL6, RGCC, AKAP11, TSC22D1, TSC22D1-AS1, LCP1, LRRC63, LRCH1, SUCLA2, SUCLA2-AS1, MED4, ITM2B, CAB39L, SETDB2, PHF11, RCBTB1, ARL11, AL137060.3, RPS4XP16, NEK5, LOC101929657, NEK3, MRPS31P5, ENSG00000250299, ENSG00000273784,
SUGT1, SUGT1-DT, LINC00393, KLF12, LMO7, LMO7-AS1, KCTD12, AC000403.1, SLAIN1, MIR3665, POU4F1, NDFIP2, NDFIP2-AS1, SPRY2, GPC6, AL354811.1, TGDS, GPR180, SOX21, SOX21-AS1, DZIP1, DNAJC3, DNAJC3-DT, OXGR1, STK24,
ENSG00000224418, UBAC2, UBAC2-AS1, ENSG00000203441, GGACT, TPP2, TEX30, EFNB2, ARGLU1, ENSG00000272274, LIG4, AL162497.1, NAXD, NAXD-AS1, PRECSIT, AL442128.2, ARHGEF7, AL353704.1, ENSG00000215881, SOX1-OT, ENSG00000235280, ENSG00000289354, PCID2, LAMP1, GRTP1,
ADPRHL1, TFDP1, TMEM255B, PARP2, AL355075.4, RPPH1, METTL17, SALL2, MRPL52, REM2, HAUS4, MIR4707, PSMB5, HOMEZ, ZFHX2, DHRS4L1, CHMP4A, ENSG00000254692, NFATC4, NYNRIN, KHNYN, CBLN3, NOVA1, NOVA1-DT, DTD2,
ENSG00000203546, NPAS3, SPTSSA, EAPP, RPL23AP8, CFL2, PSMA6, INSM2, RALGAPA1, NKX2-1, ENSG00000253563, ENSG00000257520, NKX2-8, PRPF39, PRPF39-DT, KLHDC2, ARF6, CDKL1, AL359397.1, MAP4K5, ATL1, AL133485.3, TRIM9, RTRAF, NID2,
PTGER2, ENSG00000289424, DDHD1, DDHD1-DT, FBXO34, FBXO34-AS1, AP5M1, EXOC5, DAAM1, GPR135, DHRS7, PPM1A, AL049874.3, SIX1, TRMT5, SLC38A6, HIF1A, ENSG00000258777, SYNE2, ZBTB25, ZBTB1, SPTB, ENSG00000288779, GPHN, AL359232.1,
TMEM229B, PLEKHH1, PIGH, DCAF5, GALNT16, AL359317.1, SRSF5, SMOC1, ENSG00000259033, TTC9, TTC9-DT, ENSG00000259115, MAP3K9, MAP3K9-DT, ENSG00000275630, SIPA1L1, LOC124903342, DPF3, ZFYVE1, ENSG00000252839, ENSG00000133961, ACOT2, ACOT6, NPC2, ISCA2,
YLPM1, PGF, MLH3, ZC2HC1C, IFT43, VASH1, ENSG00000258569, ENSG00000288762, AC007686.3, IRF2BPL, AC007375.3, POMT2, GSTZ1, AHSA1, VIPAS39, CEP128, ENSG00000205579, STON2, SEL1L, PTPN21, ZC3H14, EML5, TDP1, NRDE2, ENSG00000275198,
ENSG00000287663, AL135818.3, TC2N, CPSF2, NDUFB1, LYSET, MOAP1, ENSG00000259066, UBR7, GON7, BTBD7, UNC79, IFI27L2, PPP4R4, GSC, ENSG00000285205, DICER1, DICER1-AS1, SYNE3-AS1, SYNE3, GLRX5, SNHG10, C14orf132, VRK1, ENSG00000258982,
SLC25A29, PPP2R5C, ENSG00000259088, DYNC1H1, CINP, TECPR2, ENSG00000291313, AL132712.1, ENSG00000289840, MIR4710, AL583722.4, CEP170B, AHNAK2, CLBA1, BTBD6, MTA1, MTA1-DT, TMEM121, ENSG00000254279, CYFIP1, UBE3A, NSMCE3, TJP1, AC022613.2, KLF13,
FMN1, KATNBL1, GOLGA8B, ZNF770, MEIS2, ENSG00000288808, SPRED1, FSIP1, LOC105370941, ENSG00000137843, ANKRD63, CCDC9B, DISP2, ENSG00000289148, AC013356.2, CHST14, KNL1, RAD51, RAD51-AS1, RMDN3, INO80, EXD1, CHP1, OIP5-AS1, LTK,
TYRO3, LOC105370791, MAPKBP1, PLA2G4E-AS1, HAUS2, LRRC57, ENSG00000285942, STARD9, TUBGCP4, ZSCAN29, FRMD5, SPG11, AC051619.6, AC051619.7, BLOC1S6, ENSG00000260170, SQOR, SEMA6D, SECISBP2L, TIPE3, ARPP19, ONECUT1, CCPG1, PIERCE2, PRTG,
NEDD4, RFX7, LINC03065, TCF12, ENSG00000285253, TCF12-DT, CGNL1, GCOM1, MYZAP, ADAM10, ENSG00000286897, ICE2, RORA-AS1, RPS27L, APH1B, CA12, USP3-AS1, DAPK2, PPIB, TRIP4, ZNF609, MTFMT, AC013553.3, PDCD7, IGDCC3,
IGDCC4, HACD3, SLC24A1, INTS14, DIS3L, DIS3L-AS1, SMAD6, SMAD3, GLCE, PAQR5, PAQR5-DT, ENSG00000245750, ENSG00000259215, THSD4, CT62, PARP6, BBS4, HIGD2B, ADPGK-AS1, NEO1, HCN4, NPTN, AC090826.2, SEMA7A, UBL7,
UBL7-DT, ARID3B, CLK3, CYP1A1, CSK, MIR4513, CPLX3, SCAMP2, RPP25, NEIL1, ENSG00000275645, AC105137.2, PTPN9, SNUPN, ENSG00000260235, IMP3, SNX33, ISL2, PEAK1, HMG20A, LINGO1-AS2, CIB2, IREB2, CHRNA5, ENSG00000261303,
LOC646938, CTSH, TMED3, MTHFS, AC015871.7, ZFAND6, ARNT2, ARNT2-DT, ENSG00000277782, LOC128071545, IL16, ENSG00000284803, RPS17, ENSG00000278013, CPEB1, CPEB1-AS1, HOMER2, ENSG00000291028, ZNF592, KLHL25, DET1, ENSG00000173867, AEN, FANCI, MIR9-3HG,
LOC105371031, SEMA4B, CRTC3, BLM, MAN2A2, FAM174B, AC106028.2, AC106028.4, ENSG00000272888, ENSG00000289200, ARRDC4, FAM169BP, LUNAR1, TTC23, LRRC28, AC015660.5, MEF2A, LINS1, ASB7, AC015712.1, GCAWKR, CHSY1, TARS3, HBA1, ENSG00000290010,
HBQ1, MRPL28, DECR2, RAB11FIP3, PIGQ, WFIKKN1, ENSG00000228201, WDR90, RHOT2, RHBDL1, ENSG00000279441, JMJD8, METRN, ANTKMT, CCDC78, CEROX1, SOX8, AC120498.9, IFT140, CRAMP1, MAPK8IP3, NME3, NUBP2, SPSB3, PKD1,
MIR3180-5, RAB26, SNORD60, SNHG19, ENSG00000281010, MIR3677, ABCA3, ABCA17P, AC106820.4, ATP6V0C, ENSG00000259784, PDPK1, SRRM2, SRRM2-AS1, FLYWCH1, PKMYT1, AC004233.3, AC004233.1, AC004233.2, LOC124903629, LINC00921, ENSG00000290183, ZNF263, ENSG00000288935, GLIS2,
VASN, CORO7-PAM16, CORO7, HMOX2, NMRAL1, CDIP1, SMIM22, GLYR1, ALG1, ENSG00000140650, TMEM186, AC027277.2, RMI2, LOC105371083, LITAF, RSL1D1, ENSG00000263307, SNX29, NPIPB2, MRTFB, MIR193B, PARN, NTAN1, NDE1, MARF1,
MIR484, SMG1, ENSG00000260352, COQ7, COQ7-DT, VPS35L, LDAF1, DNAH3, CRYM, SMG1P3, AC005632.6, RRN3P1, MOSMO, AC092119.3, SMG1P1, RRN3P3, ENSG00000291060, USP31, PLK1, RBBP6, TNRC6A, KDM8, AC106739.1, KATNIP, GTF3C1,
SBK1, LOC124903670, CLN3, ENSG00000261832, SGF29, AC020765.2, AC133550.2, SH2B1, AC133550.3, ENSG00000198106, ENSG00000289029, ENSG00000205534, ENSG00000279583, SLC7A5P1, ENSG00000288632, AC009133.2, ENSG00000281348, ASPHD1, ALDOA, AC093512.1, PPP4C, ZNF771, DCTPP1, ZNF747, ZNF747-DT,
ENSG00000261459, ENSG00000288983, ENSG00000260899, TMEM265, ZNF629, AC135048.2, ENSG00000261487, ORAI3, HSD3B7, ZNF668, TGFB1I1, ENSG00000280132, AC026471.3, ZNF267, VPS35, ORC6, GPT2, DNAJA2, DNAJA2-DT, LONP2, N4BP1, ENSG00000289119, ZNF423, CNEP1R1, BRD7,
AC007493.2, NKD1, SALL1, LOC105371256, TOX3, RBL2, AKTIP, RPGRIP1L, FTO, LPCAT2, GNAO1, GNAO1-DT, MT1F, MT1X, ENSG00000259827, NUP93, NUP93-DT, NLRC5, CPNE2, RSPRY1, PSME3IP1, PLLP, CIAPIN1, COQ9, DOK4,
CCDC102A, ADGRG1, KATNB1, ENSG00000288753, LOC388282, SETD6, ENSG00000289004, ENSG00000260851, CMTM4, DYNC1LI2, DYNC1LI2-DT, NAE1, CES4A, ENSG00000289415, CBFB, B3GNT9, HSF4, FBXL9P, TMEM208, LRRC36, KCTD19, GFOD2, EDC4, PSKH1, SLC12A4,
DPEP2, NFATC3, MIR6773, AC020978.4, PLA2G15, SMPD3, AC099521.3, ZFP90, CHTF8, DERPC, UTP4, SNTB2, NIP7, COG8, TERF2, NOB1, WWP2, PDXDC2P-NPIPB14P, PDXDC2P, ENSG00000290709, PDPR, ST3GAL2, CALB2, MARVELD3, AC009097.2,
ZNF821, DHX38, TXNL4B, AC009053.2, PDPR2P, FA2H, ZNRF1, LOC100506281, ENSG00000240338, ENSG00000280152, CFDP1, AC009163.7, ENSG00000291051, CNTNAP4, AC010528.2, ENSG00000287694, NUDT7, LINC01229, MAFTRR, CMC2, CENPN, ENSG00000286221, ATMIN, ENSG00000260213, CMIP,
MPHOSPH6, ENSG00000261029, HSBP1, CDH13-AS2, ENSG00000288849, HSDL1, DNAAF1, COTL1, USP10, AC092275.1, GINS2, FOXC2, SLC7A5, MIR5189, RNF166, CTU2, CDT1, GALNS, TRAPPC2L, CBFA2T3, ENSG00000256982, ANKRD11, ENSG00000287351, SPATA2L, ENSG00000198211,
CENPBD1P, AFG3L1P, TLCD3A, AC087392.5, NXN, ABR, AC144836.1, YWHAE, SLC43A2, RILP, PRPF8, AC130343.2, TLCD2, MIR22, WDR81, RTN4RL1, DPH1, TSR1, ENSG00000289388, CCDC92B, RAP1GAP2, HASPIN, NCBP3, CYB5D2, ANKFY1,
MYBBP1A, SMTNL2, PLD2, MINK1, RNF167, SLC25A11, ZNF594, ZNF594-DT, NUP88, RPAIN, C1QBP, DHX33, ENSG00000262099, SMIM48, WSCD1, PIMREG, TXNDC17, KIAA0753, LOC122526780, BACC1, SLC16A11, ASGR1, ELP5, CTDNEP1, ENSG00000262302,
CLDN7, YBX2, FGF11, EIF4A1, ENSG00000264772, SNORA48, SOX15, ATP1B2, DNAH2, KDM6B, CYB5D1, CHD3, HES7, ENSG00000288993, LINC00324, CTC1, RANGRF, RPL26, ENSG00000263809, ENSG00000288750, MYH10, GAS7, TMEM220, TMEM220-AS1, ENSG00000285220,
HS3ST3A1, PMP22, TVP23C, TVP23C-CDRT4, NT5M, RASD1, SREBF1, DRG2, LLGL1, SMCR8, TOP3A, SHMT1, TVP23B, EPN2, ALDH3A2, ULK2, SPECC1-DT, USP22, TMEM11, TMEM11-DT, NATD1, LINC02693, KSR1, NOS2, LYRM9,
ENSG00000266202, NLK, TNFAIP1, IFT20, TLCD1, AC010761.6, AC010761.4, PHF12, ENSG00000263709, MYO18A, NUFIP2, ENSG00000290082, TP53I13, AC104564.3, AC104564.4, CORO6, AC104564.2, ENSG00000263370, BLMH, AC005562.1, ENSG00000248121, ENSG00000290395, ENSG00000290928, ATAD5, NF1,
MIR4733HG, MIR4733, COPRS, UTP6, LRRC37B, ENSG00000264300, RHOT1, LNCMB1, RHBDL3, C17orf75, ZNF207, MIR632, CDK5R1, AC079336.1, AC079336.4, ENSG00000279781, RFFL, SLFN11, ENSG00000267321, PEX12, RDM1, ZNHIT3, LHX1-DT, AATF, ACACA,
TADA2A, DUSP14, ENSG00000289110, SYNRG, AC243585.2, ARHGAP23, EPOP, PCGF2, PIP4K2B, RPL23, SNORA21, LRRC37A11P, ENSG00000266013, CACNB1, RPL19, STAC2, STARD3, PNMT, ERBB2, PGAP3, ORMDL3, LRRC3C, AC090844.2, THRA, MSL1,
WIPF2, ENSG00000287644, KRT15, KRT19, NKIRAS2, C17orf113, KCNH4, GHDC, STAT5B, AC099811.5, STAT3, CAVIN1, ATP6V0A1, MLX, PLEKHH3, EZH1, WNK4, RPL27, TMEM106A, LINC00910, ENSG00000288909, ETV4, MPP2, ENSG00000261514, TMEM101,
LSM12, HDAC5, ATXN7L3-AS1, UBTF, AC003102.1, ENSG00000288877, GRN, FZD2, GJC1, EFTUD2, DNAAF19, HEXIM2-AS2, MAP3K14, MAPT, KANSL1, KANSL1-AS1, ENSG00000291209, RPRML, ENSG00000262879, ITGB3, ENSG00000259753, NPEPPS, TBKBP1, TBX21, LRRC46,
MRPL10, HOXB3, HOXB13, TTLL6, PHOSPHO1, FLJ40194, PHB1, NGFR, ENSG00000279036, SPOP, PDK2, SAMD14, MRPL27, EME1, ENSG00000253102, SPATA20, CACNA1G, ANKRD40, MIR8059, SPAG9, UTP18, PCTP, NOG, COIL, SRSF1,
ENSG00000266086, SKA2, PRR11, YPEL2, DHX40, CLTC, AC091271.1, TUBD1, RPS6KB1, WFDC21P, AC025048.7, LOC100996660, AC025048.1, BRIP1, INTS2, MARCHF10, MARCHF10-DT, CYB561, MAP3K3, PSMC5, FTSJ3, CD79B, ENSG00000285947, SNORD104, SNHG25,
SNORA50C, ENSG00000281311, MIR6080, LRRC37A3, AC037487.2, RGS9, CACNG5, AC007448.5, PSMD12, NOL11, BPTF, ABCA5, SOX9, LINC02003, SSTR2, ENSG00000264860, CDC42EP4, MGC16275, TTYH2, NHERF1, ENSG00000266036, MIR3615, USH1G, OTOP2, CDR2L,
SUMO2, MIF4GD, MIF4GD-DT, SLC25A19, ENSG00000265342, TMEM94, LLGL2, RECQL5, SAP30BP, TRIM65, AC087289.2, CDK3, SRP68, RNF157-AS1, FOXJ1, PRPSAP1, SPHK1, SNHG16, AC015802.4, LOC105274304, MXRA7, AC005837.4, MIR636, LOC105371899, ENSG00000280122
